Organism: Drosophila melanogaster
Source: TFLink, small- and large-scale evidence

Targets (9):
- CHMP2B (Charged multivesicular body protein 2b)
- Rtnl1 (Reticulon-like1)
- Rtnl1-RD
- Tcs5 (Threonyl-carbamoyl synthesis 5)
- RpS27 (Ribosomal protein S27)
- Nup37 (Nucleoporin 37kD)
- InR (Insulin-like receptor)
- Boot (Bootlegger)
- CIA30 (Complex I intermediate-associated protein, 30 kDa)

Transcription factor: repo (reversed polarity)
